NRF2 pathway
Homo sapiens, miEAA, miRPathDB WikiPathways mature

microRNAs (15):
hsa-miR-1538, hsa-miR-1587, hsa-miR-200a-3p, hsa-miR-3620-5p, hsa-miR-422a, hsa-miR-433-5p, hsa-miR-4448, hsa-miR-4641, hsa-miR-4675, hsa-miR-4734, hsa-miR-4741, hsa-miR-4745-3p, hsa-miR-574-3p, hsa-miR-6757-5p, hsa-miR-6886-5p
